NAD-dependent protein lysine deacetylase activity
Rattus norvegicus, Gene Ontology annotations

Catalysis of the reaction: N(6)-acetyl-L-lysyl-[protein] + NAD+ + H2O = L-lysyl-[protein] + 2''-O-acetyl-ADP-D-ribose + nicotinamide. This reaction transfers an acetyl group from a protein to NAD, producing nicotinamide.

Identifier: GO:0034979
Synonyms: NAD(+)-dependent protein deacetylase
Parent terms: is a NAD-dependent protein lysine deacylase activity
Child terms with annotated genes: histone deacetylase activity, NAD-dependent (6); NAD-dependent protein lysine delactylase activity (2)
Aspect: molecular function
Evidence codes: IDA direct assay; IEA electronic annotation; ISO sequence orthology; ISS sequence or structural similarity

Genes annotated directly (7):
- Sirt1 (sirtuin 1): enables, IEA; ISS; ISO
- Sirt2 (sirtuin 2): enables, IDA PMID:17344398; IEA; ISS; ISO
- Sirt3 (sirtuin 3): enables, IEA; ISO
- Sirt4 (sirtuin 4): enables, ISO
- Sirt5 (sirtuin 5): enables, IEA
- Sirt6 (sirtuin 6): enables, IEA; ISO
- Sirt7 (sirtuin 7): enables, IEA; ISS; ISO

Shown not to apply (1):
- Sirt4 : enables, ISO
